# urea cycle

Organism: Escherichia coli K-12
Source: Gene Ontology annotations
Aspect: biological process
Evidence codes: IBA biological aspect of ancestor

The sequence of reactions by which arginine is synthesized from ornithine, then cleaved to yield urea and regenerate ornithine. The overall reaction equation is NH3 + CO2 + aspartate + 3 ATP + 2 H2O = urea + fumarate + 2 ADP + 2 phosphate + AMP + diphosphate.

Genes annotated directly (1):
- argG (argininosuccinate synthetase): involved in, IBA

Identifier: GO:0000050
Synonyms: ornithine cycle; urea biosynthesis; urea biosynthetic process
Parent terms: is a biosynthetic process; is a urea metabolic process
